uncharacterized-6 iModulon
Escherichia coli K-12 MG1655, iModulonDB, dataset precise278

Function: Unknown Function
Category: Uncharacterized
Method: independent component analysis of an RNA expression compendium
Expression variance explained: 0.12%

Member genes:
- yagU (b0287): inner membrane protein that contributes to acid resistance [Function unknown]
- ecpA (b0293): common pilus major subunit [Function unknown]
- pdeL (b0315): DNA-binding transcriptional activator/c-di-GMP phosphodiesterase PdeL [Transcription]
- yahO (b0329): DUF1471 domain-containing protein YahO [Function unknown]
- iraP (b0382): anti-adaptor protein for sigma(S) stabilization [Translation, ribosomal structure and biogenesis]
- ykiA (b0392): DUF2773 domain-containing protein YkiA [Function unknown]
- ybcM (b0546): DLP12 prophage; putative DNA-binding transcriptional regulator [Transcription]
- borD (b0557): DLP12 prophage; prophage lipoprotein BorD [Function unknown]
- ybcW (b0559): DLP12 prophage; protein YbcW
- ybcY_2 (b0562_2)
- ompT (b0565): outer membrane protease VII (outer membrane protein 3b) [Cell wall/membrane/envelope biogenesis]
- dps (b0812): stationary phase nucleoid protein that sequesters iron and protects DNA from damage [Inorganic ion transport and metabolism]
- ybjG (b0841): undecaprenyl pyrophosphate phosphatase [Lipid transport and metabolism]
- mdfA (b0842): multidrug efflux pump MdfA/Na(+):H(+) antiporter/K(+):H(+) antiporter [Amino acid transport and metabolism]
- ybjL (b0847): putative transport protein YbjL [Inorganic ion transport and metabolism]
- ycaN (b0900): putative LysR-type transcriptional regulator YcaN [Transcription]
- zapC (b0946): cell division protein ZapC [Cell cycle control, cell division, chromosome partitioning]
- yceI (b1056): protein YceI [Function unknown]
- xisE (b1141): e14 prophage; putative excisionase [Function unknown]
- bluF (b1163): blue light-responsive regulator of BluR [Signal transduction mechanisms]
- ymgD (b1171): PF16456 family protein YmgD [Function unknown]
- chaA (b1216): Na(+)/K(+):H(+) antiporter ChaA [Inorganic ion transport and metabolism]
- ydcL (b1431): DUF3313 domain-containing lipoprotein YdcL [Cell wall/membrane/envelope biogenesis]
- pptA (b1461): putative 4-oxalocrotonate tautomerase (4-OT) [Function unknown]
- hdhA (b1619): 7-alpha-hydroxysteroid dehydrogenase [Lipid transport and metabolism]
- ftnB (b1902): putative ferritin-like protein [Inorganic ion transport and metabolism]
- ftnA (b1905): ferritin iron storage protein [Inorganic ion transport and metabolism]
- yecF (b1915): DUF2594 domain-containing protein YecF [Function unknown]
- hchA (b1967): protein/nucleic acid deglycase 1 [Translation, ribosomal structure and biogenesis]
- hprR (b1969): DNA-binding transcriptional dual regulator HprR [Transcription]
- mepS (b2175): peptidoglycan DD-endopeptidase/peptidoglycan LD-carboxypeptidase [Cell wall/membrane/envelope biogenesis]
- yffB (b2471): putative reductase YffB [Inorganic ion transport and metabolism]
- yfiR (b2603): DUF4154 domain-containing protein YfiR [Function unknown]
- stpA (b2669): DNA-binding transcriptional repressor StpA with RNA chaperone activity [Transcription]
- proV (b2677): glycine betaine ABC transporter ATP binding subunit ProV [Inorganic ion transport and metabolism]
- iap (b2753): alkaline phosphatase isozyme conversion protein [Function unknown]
- casE (b2756): pre-CRISPR RNA endonuclease [Translation, ribosomal structure and biogenesis]
- nanA (b3225): N-acetylneuraminate lyase [Coenzyme transport and metabolism]
- yhdV (b3267): lipoprotein YhdV [Function unknown]
- slp (b3506): starvation lipoprotein [Cell wall/membrane/envelope biogenesis]
- hdeD (b3511): acid-resistance membrane protein [Function unknown]
- gadW (b3515): DNA-binding transcriptional dual regulator GadW [Transcription]
- yhjB (b3520): putative DNA-binding transcriptional regulator YhjB [Transcription]
- yhjR (b3535): PF10945 family protein YhjR [Function unknown]
- nlpA (b3661): lipoprotein-28 [Cell wall/membrane/envelope biogenesis]
- adeD (b3665): adenine deaminase [Nucleotide transport and metabolism]
- yidL (b3680): putative DNA-binding transcriptional regulator YidL [Transcription]
- cbrC (b3717): UPF0167 family colicin E2 tolerance protein CbrC [Function unknown]
- yiiS (b3922): DUF406 domain-containing protein YiiS [Function unknown]
- uspD (b3923): universal stress protein D [Signal transduction mechanisms]
- cadC (b4133): DNA-binding transcriptional activator CadC [Transcription]
- fimE (b4313): regulator for fimA [Transcription]
- yjiT (b4342): putative uncharacterized protein YjiT [Cell cycle control, cell division, chromosome partitioning]
- yoeG_1 (b4640_1)
